Organism: Homo sapiens
Source: Enrichr library lncHUB lncRNA Co-Expression
Set type: genes whose expression correlates most with the named gene across public RNA-seq samples
Resource: https://amp.pharm.mssm.edu/lnchub/

Genes (100):
ZNF207 GPR174 CD160 S100Z DOCK2 ARL17B ANKRD44 ANKAR NPIPB6 NPIPB9 ARL17A VPS13C OR2L5 SPDYE1 C11orf65 PHIP OCLM OR13D1 MDM4 ATAD2B TAS2R13 PAN3 CD69 FLT3 ARID1B
USP15 ETV6 TAS2R20 OR2L3 OR13C4 NKTR LRRC37A ANKRD36 BTBD18 CD84 TAS2R46 CHD9 LRRC37A2 ZNF852 TNRC6B S100PBP PIK3CG ATP6V0A2 TAS2R30 ANKRD36B ZNF66 CLEC12A KMT2A OR2L2 PIKFYVE
OR52N1 BAZ2B GAB3 OR2L8 TSSK4 N4BP2 COL24A1 AGO3 OR13F1 CENPC OR2AK2 GPR52 OR13C9 NPIPB5 NPIPB8 SUMO4 ATAD5 CDK6 TEC ZEB2 CCDC200 HELZ SPDYE16 RC3H1 SMG1
TAS2R19 ZNF808 IRGM CNTRL MYCBP2 SPDYE8 TAS2R31 CHST12 SPDYE9 SPDYE5 EBLN2 ITGA4 TAS2R50 MIS18BP1 ADGRE2 POU5F2 MPHOSPH9 SHPRH TUT4 OR13C3 TAS2R43 FAM186B INO80D ZNF141 GCNT7

Gene set: LINC02316
